Organism: Mus musculus
Source: RegNetwork

Targets (552):
Fgf3, mmu-miR-32-5p, mmu-miR-465c-3p, mmu-miR-5616-3p, Ak8, mmu-miR-880-3p, mmu-miR-3093-5p, mmu-miR-3057-5p, Ptgr3, Mir1945, Rnf111, mmu-miR-146a-3p, Tcl1, mmu-miR-654-5p, mmu-miR-3074-5p, mmu-miR-873a-3p, mmu-miR-466b-5p, Sp9, mmu-miR-873a-5p, mmu-miR-22-3p, mmu-miR-463-3p, Tmem88, Nebl, mmu-miR-32-3p, Mir6414,
Tert, mmu-miR-138-5p, Asxl3, mmu-miR-450a-2-3p, Mir6404, Fbn1, mmu-miR-708-5p, LOC434825, Sesn1, Nrg1, Nkx2-2, mmu-miR-135a-1-3p, Ago4, mmu-miR-190b-3p, Hoxa3, Mir1953, mmu-miR-3102-5p.2-5p, Mir1932, Tmtc3, Gpr150, mmu-miR-299a-5p, Ankef1, Lix1l, mmu-miR-5627-5p, mmu-miR-468-3p,
Gabra3, Yy2, mmu-miR-187-5p, mmu-miR-363-5p, Mtf1, Eda, mmu-miR-344g-3p, Vrk2, mmu-miR-872-5p, mmu-let-7a-1-3p, mmu-miR-323-3p, Stac3, mmu-miR-376c-5p, Erich3, Pals2, Sgk1, mmu-miR-466f-3p, mmu-miR-300-5p, mmu-miR-376c-3p, mmu-miR-883a-3p, mmu-miR-125b-5p, mmu-miR-19a-5p, mmu-miR-669k-3p, mmu-miR-149-5p, Arap2,
Smurf1, Mir467h, mmu-miR-18b-5p, Rnf11, mmu-miR-1934-3p, Sox6, Tbata, mmu-miR-758-3p, mmu-miR-191-5p, Rhog, Tmeff2, Fgf7, mmu-miR-501-3p, Sgms1, Xirp2, Rgs7bp, Rffl, Gm5083, mmu-miR-297a-5p, mmu-miR-181c-5p, mmu-miR-463-5p, Mbtps2, Phyhipl, Lhx9, mmu-miR-224-5p,
mmu-miR-206-3p, Dsn1, Mir1192, mmu-miR-193b-3p, Gad2, Nrsn1, mmu-miR-3058-5p, mmu-miR-138-2-3p, mmu-miR-3093-3p, Chchd7, mmu-miR-187-3p, Mir28a, mmu-miR-411-5p, mmu-let-7f-1-3p, Palmd, mmu-let-7a-2-3p, mmu-miR-652-3p, mmu-miR-329-3p, 9130401M01Rik, Dbx1, mmu-miR-181d-3p, mmu-miR-467c-5p, mmu-miR-380-3p, mmu-miR-377-5p, Add3,
Chn1, Kdm4d, Slc27a6, mmu-miR-674-5p, Neo1, Gm6297, Col4a5, mmu-miR-455-3p, Pitx2, mmu-miR-365-3p, mmu-miR-21a-3p, mmu-miR-19a-3p, mmu-miR-92a-2-5p, mmu-miR-1197-5p, mmu-miR-654-3p, Mir5124b, Piga, Chek2, Bbs10, mmu-miR-501-5p, mmu-miR-376b-3p, mmu-miR-872-3p, mmu-miR-680, mmu-miR-217-3p, Edem3,
mmu-miR-21a-5p, Nkx6-3, mmu-miR-874-5p, Hypk, Meg3, Cnbd2, mmu-let-7d-5p, Mir1969, Tnrc18, Tspyl3, mmu-miR-742-3p, Cyp1a2, AI854517, 2900052N01Rik, mmu-miR-3102-5p, mmu-miR-344g-5p, mmu-miR-20b-3p, Mir2136, Lin28a, Mir6405, mmu-miR-496a-5p, mmu-miR-182-3p, mmu-miR-344h-3p, Wnt2, Mir717,
mmu-miR-669a-3-3p, mmu-miR-144-5p, Mir1901, mmu-miR-7a-1-3p, mmu-miR-5627-3p, mmu-miR-300-3p, Sox3, mmu-miR-496a-3p, Rdx, mmu-miR-465c-5p, Myc, Enoph1, mmu-miR-106a-5p, Hsd11b1, Myt1, Gabrg1, mmu-miR-5616-5p, Atp6v0d1, mmu-miR-1947-5p, mmu-miR-92a-1-5p, mmu-miR-181c-3p, Gm3985, Slc6a15, mmu-miR-344d-3-5p, mmu-miR-194-2-3p,
H1f1, mmu-miR-667-3p, A330023F24Rik, Mir703, Fbxo10, Lpin2, mmu-miR-3092-5p, 1700010K23Rik, Mir145b, mmu-miR-19b-1-5p, Cyb5d1, Gm5127, mmu-miR-3095-3p, Mir1946b, mmu-let-7g-3p, mmu-miR-669l-5p, mmu-miR-425-3p, mmu-miR-133b-3p, Myo1g, mmu-miR-466o-5p, mmu-miR-7a-5p, mmu-miR-19b-2-5p, mmu-miR-140-5p, 4930488B22Rik, mmu-miR-9-5p,
mmu-miR-18b-3p, Mir6409, Otp, mmu-miR-467a-3p, St18, Nlk, mmu-miR-190b-5p, Vamp3, mmu-miR-3092-3p, Mir6352, Mir5116, mmu-miR-217-5p, Pcdh9, mmu-miR-669k-5p, mmu-miR-344e-5p, mmu-miR-466f-5p, mmu-miR-96-3p, mmu-miR-881-5p, Htr2a, mmu-miR-3058-3p, mmu-miR-374c-3p, Pou3f4, Bahcc1, Mier1, Gpr183,
mmu-miR-320-5p, G630025P09Rik, D6Ertd474e, Mir19a, mmu-miR-3074-1-3p, mmu-miR-299a-3p, mmu-miR-380-5p, mmu-miR-365-1-5p, mmu-miR-450b-5p, mmu-miR-450b-3p, mmu-miR-338-3p, mmu-miR-194-5p, mmu-let-7f-5p, Coq3, Tmem35b, Fam76b, mmu-miR-135a-5p, Mir669g, mmu-miR-3109-5p, Fancc, mmu-miR-878-3p, mmu-miR-3073a-3p, mmu-miR-365-2-5p, 1700066M21Rik, Fgf6,
mmu-miR-411-3p, mmu-miR-20a-3p, Irx3, 2810013P06Rik, mmu-miR-125b-2-3p, A730082K24Rik, Pigv, mmu-miR-344h-5p, Ptpra, mmu-miR-19b-3p, Mir5119, Mir18, Cdr1os, Mri1, mmu-miR-204-5p, mmu-miR-542-5p, Gm10248, Foxp1, mmu-miR-3095-5p, Prkd3, mmu-miR-92a-3p, Mir706, mmu-miR-3073a-5p, Dbpht2, Dmgdh,
Slc45a2, Prdm12, Kif15, mmu-miR-377-3p, mmu-miR-467a-5p, Ankrd54, Gpc6, mmu-miR-425-5p, Mir327, Mir21a, Mllt10, Tmprss7, mmu-miR-486-3p, Zeb2, mmu-miR-3102-3p, Ndufaf7, Rnd1, Dnaaf6, mmu-miR-669a-3p, Ddx17, mmu-miR-191-3p, Txlng, mmu-miR-182-5p, Fezf2, Tbx5,
Flrt1, Mir688, mmu-miR-3073b-5p, mmu-miR-5624-5p, Chmp4c, Lcor, Trappc2b, AI606473, mmu-miR-674-3p, mmu-miR-3102-3p.2-3p, mmu-miR-379-3p, Mir669j, A630075F10Rik, Alox12b, mmu-miR-3057-3p, Pla2g6, Pou6f2, Fbln5, mmu-miR-452-3p, mmu-miR-20a-5p, Mir3966, Gpc3, mmu-miR-344e-3p, Mir17hg, mmu-miR-742-5p,
mmu-miR-500-5p, mmu-miR-140-3p, Mir5133, Mir6372, mmu-miR-1197-3p, Hnf1b, mmu-miR-452-5p, mmu-miR-758-5p, mmu-miR-450a-1-3p, mmu-miR-344-3p, Saxo6, mmu-miR-96-5p, mmu-miR-18a-5p, AU040972, Mir1971, mmu-miR-133b-5p, Mir1931, mmu-miR-379-5p, mmu-miR-881-3p, mmu-miR-154-5p, Mir1905, Runx1t1, mmu-miR-1934-5p, mmu-miR-466b-3p, mmu-miR-30a-5p,
Mir1954, mmu-miR-542-3p, Camk1g, Dusp10, Trpm3, mmu-miR-669a-5p, Or5m10, 1700007P06Rik, Mir6375, mmu-miR-693-5p, mmu-miR-1929-5p, Elp1, mmu-miR-9-3p, Sap30bp, Mir9-2, mmu-miR-107-5p, Mir5131, mmu-miR-500-3p, mmu-miR-450a-5p, Fbxw9, mmu-miR-329-5p, mmu-miR-192-5p, mmu-miR-148a-5p, mmu-miR-3082-3p, Mir691,
mmu-miR-1249-5p, Mrtfb, mmu-miR-376a-3p, Adpgk, mmu-miR-20b-5p, mmu-miR-18a-3p, Klf14, mmu-miR-669d-5p, Cadm2, Aldh7a1, mmu-miR-10b-3p, mmu-miR-3073b-3p, Or2r11, mmu-miR-204-3p, Mir681, mmu-miR-455-5p, Agrp, 1810030O07Rik, mmu-miR-146a-5p, Mir6383, Mir6394, Tmem150cos, Cabs1, Mir1902, Mir759,
Mir6365, mmu-miR-5621-5p, Creb3l2, Mir484, Mir5136, Zdhhc3, Pcnx1, mmu-miR-338-5p, mmu-miR-30a-3p, mmu-miR-468-5p, mmu-miR-363-3p, Mir20a, mmu-miR-344d-3p, Mdga1, Gm10677, Msgn1, mmu-miR-376b-5p, mmu-miR-1249-3p, mmu-miR-708-3p, Mir92-1, C030029H02Rik, Mir674, Mir1190, Mir5127, mmu-miR-148a-3p,
Fzd4, Gnat2, Tut1, mmu-miR-1947-3p, Mir6367, Rfx3, 2410124H12Rik, mmu-let-7g-5p, mmu-miR-883a-5p, 4930402F11Rik, Mir1904, Mir1898, Il21, mmu-let-7d-3p, 1700044C05Rik, mmu-miR-652-5p, mmu-miR-3084-3p, mmu-miR-192-3p, mmu-miR-880-5p, Mir451a, mmu-miR-3109-3p, Nkx2-5, Mir707, mmu-miR-125b-1-3p, mmu-miR-669l-3p,
mmu-miR-878-5p, mmu-miR-106a-3p, Mir1906-1, Rnf43, mmu-miR-193b-5p, Astn1, mmu-miR-465b-3p, mmu-miR-10b-5p, mmu-miR-5621-3p, mmu-miR-3082-5p, Srgn, Ssbp3, H2-Ob, Mir5710, Polr2g, Spry4, mmu-miR-154-3p, mmu-miR-693-3p, mmu-miR-486-5p, mmu-miR-5618-5p, Cfp, Mir6407, mmu-miR-22-5p, Mira, Magi2,
mmu-miR-17-3p, Elavl4, Mir6539, Jaml, Schip1, mmu-miR-206-5p, mmu-miR-669d-2-3p, Mir804, Mir19b-1, mmu-let-7a-5p, Mir709, mmu-miR-5624-3p, Zfhx3, Cdh10, mmu-miR-224-3p, Gmppb, Kcne1, Elavl2, Mir6237, mmu-miR-344-5p, mmu-miR-874-3p, Pcbd2, Mir1906-2, Aida, Znrf4,
mmu-miR-323-5p, mmu-miR-466o-3p, mmu-miR-376a-5p, mmu-miR-5618-3p, mmu-miR-320-3p, Mir5123, Zfpm2, mmu-miR-17-5p, mmu-miR-465b-5p, Mir17, Mir1942, Mpdz, Mir5130, mmu-miR-181d-5p, Efr3a, mmu-miR-1929-3p, mmu-miR-107-3p, mmu-miR-149-3p, mmu-miR-3084-5p, mmu-miR-144-3p, mmu-miR-467c-3p, Plcl2, Mir6364, mmu-miR-374c-5p, Mir6356,
Cenpt, Lrrc39

Regulator: Nkx6-1 (NK6 homeobox 1)
